Organism: Mus musculus
Source: DIANA-TarBase v9 (part 2 of 2)

Targets supported by HITS-CLIP, continued:
Oaf, Oat, Obi1, Ocln, Odc1, Odf2l, Odr4, Oga, Ogdh, Ogfr, Oit3, Ola1, Oma1, Onecut1, Onecut2, Opa1, Oplah, Or5v1b, Or8b53, Orai1, Orc2, Orc3, Orc4, Orc5, Orm1,
Orm2, Ormdl1, Ormdl2, Os9, Osbp, Osbpl11, Osbpl1a, Osbpl2, Osbpl3, Osbpl8, Osbpl9, Oser1, Osm, Ostc, Ostf1, Ostm1, Otc, Otub1, Otud4, Otud5, Otud7b, Otx1, Oxa1l, Oxct1, Oxr1,
Oxsm, Oxsr1, P2rx4, P2ry10, P2ry10b, P2ry13, P2ry2, P2ry6, P3h1, P3h4, P4hb, Pabir2, Pabpc1, Pabpc1l, Pabpc4l, Pabpn1, Pacs1, Pacs2, Pacsin3, Padi3, Pafah1b1, Pafah1b3, Pag1, Pah, Paip2,
Pak2, Pak6, Pakap, Pald1, Palld, Palmd, Pals1, Pals2, Pan3, Pank1, Pank2, Pank3, Panx1, Panx2, Papola, Papolg, Papss2, Paqr4, Paqr7, Paqr8, Paqr9, Pard3, Pard6b, Parg, Parp1,
Parp10, Parp11, Parp14, Parp16, Parp4, Parp9, Pars2, Parvg, Patj, Patl1, Patz1, Paxbp1, Paxip1, Pbld2, Pbrm1, Pbx1, Pbx2, Pbx3, Pcbp1, Pcbp2, Pcca, Pcdh1, Pcdh10, Pcdh19, Pcdh7,
Pcdh9, Pcdhac2, Pcdhga1, Pcdhga10, Pcdhga11, Pcdhga12, Pcdhga2, Pcdhga3, Pcdhga4, Pcdhga5, Pcdhga6, Pcdhga7, Pcdhga8, Pcdhga9, Pcdhgb1, Pcdhgb2, Pcdhgb4, Pcdhgb5, Pcdhgb6, Pcdhgb7, Pcdhgb8, Pcdhgc3, Pcdhgc4, Pcdhgc5, Pced1a,
Pced1b, Pcf11, Pcgf3, Pcgf5, Pcgf6, Pcid2, Pcif1, Pck1, Pclaf, Pclo, Pcm1, Pcmt1, Pcmtd1, Pcna, Pcnt, Pcnx1, Pcnx3, Pcp4l1, Pcsk4, Pcsk7, Pctp, Pcx, Pcyox1, Pcyt2, Pdcd1,
Pdcd4, Pdcd6, Pdcd6ip, Pdcd7, Pdcl, Pdcl3, Pde12, Pde2a, Pde3b, Pde4b, Pde4d, Pde4dip, Pde7a, Pdgfa, Pdgfb, Pdha1, Pdhx, Pdia3, Pdia4, Pdia6, Pdik1l, Pdk1, Pdk2, Pdk3, Pdlim1,
Pdlim5, Pdp1, Pdp2, Pdpk1, Pdpr, Pds5b, Pdss1, Pdxdc1, Pdxk, Pdzd11, Pdzd2, Pdzd8, Pdzk1, Pdzrn4, Peak1, Pear1, Pecam1, Pecr, Peds1, Pef1, Peg10, Peg3, Peli1, Pemt, Penk,
Per1, Per2, Per3, Pes1, Pet100, Pex10, Pex11a, Pex11b, Pex12, Pex13, Pex14, Pex19, Pex3, Pex5, Pex6, Pfas, Pfdn2, Pfdn6, Pfkfb1, Pfkfb2, Pfkfb3, Pfkl, Pfkm, Pfkp, Pfn1,
Pfn2, Pgap1, Pgap2, Pgap3, Pgap6, Pgcka1, Pggt1b, Pgk1, Pgm1, Pgm2, Pgm2l1, Pgm3, Pgp, Pgpep1, Pgrmc1, Pgs1, Phactr1, Phactr2, Phactr4, Phaf1, Phb2, Phc2, Phc3, Pheta1, Phf1,
Phf10, Phf12, Phf13, Phf14, Phf19, Phf2, Phf20l1, Phf21a, Phf3, Phf5a, Phf6, Phf8, Phip, Phka1, Phkg2, Phlda1, Phldb1, Phldb2, Phlpp1, Phlpp2, Phrf1, Phtf1, Phtf2, Phyh, Phyhd1,
Pi4k2a, Pi4ka, Pi4kb, Pias1, Pias2, Pias3, Pias4, Pibf1, Pidd1, Pierce2, Piezo1, Pif1, Piga, Pigc, Pigh, Pign, Pigq, Pigr, Pigs, Pigt, Pigu, Pigw, Pigx, Pik3ap1, Pik3c2a,
Pik3c2b, Pik3c3, Pik3ca, Pik3cb, Pik3cd, Pik3cg, Pik3ip1, Pik3r1, Pik3r5, Pikfyve, Pim3, Pink1, Pip4k2b, Pip4p1, Pip4p2, Pip5k1a, Pip5k1c, Pirb, Pisd, Pitpna, Pitpnb, Pitpnm2, Piwil2, Pja1, Pja2,
Pkd1, Pkib, Pkp4, Pla2g12a, Pla2g12b, Pla2g15, Pla2g4a, Pla2g6, Plaat3, Plag1, Plagl2, Plaur, Plbd2, Plcb1, Plcb4, Plcd1, Plce1, Plcg1, Plcg2, Plch2, Plcl2, Plcxd1, Plcxd2, Pld2, Pld3,
Plec, Plek, Plekha1, Plekha2, Plekha5, Plekha8, Plekhg3, Plekhj1, Plekhm1, Plekhm3, Plekho1, Plekho2, Plet1, Plg, Plin2, Plin3, Plk1, Plk2, Plk3, Plk4, Pllp, Plod1, Plod2, Plp1, Plp2,
Plpp1, Plpp2, Plpp3, Plpp5, Plppr4, Plrg1, Pls3, Plscr3, Plvap, Plxna1, Plxna2, Plxna4, Plxnb1, Plxnb2, Plxnc1, Pmaip1, Pmepa1, Pml, Pmm2, Pmp22, Pmpca, Pms1, Pms2, Pnisr, Pnn,
Pnpla7, Pnpo, Pnrc2, Pofut1, Pofut4, Pogk, Poglut1, Pogz, Pola1, Pola2, Polb, Pold3, Poldip2, Poldip3, Pole, Polg, Poli, Polm, Polq, Polr1a, Polr1has, Polr2a, Polr2b, Polr2f, Polr3b,
Polr3e, Polr3g, Polr3k, Polrmt, Pom121, Pomk, Pomp, Por, Postn, Pot1b, Pou2f2, Pou3f3, Pou5f2, Ppara, Ppard, Ppargc1a, Ppargc1b, Ppat, Ppfia1, Ppid, Ppif, Ppig, Ppil4, Ppil6, Ppip5k2,
Ppm1b, Ppm1h, Ppm1k, Ppm1l, Ppm1m, Ppme1, Ppp1ca, Ppp1cb, Ppp1r12a, Ppp1r13b, Ppp1r15a, Ppp1r15b, Ppp1r16b, Ppp1r18, Ppp1r2, Ppp1r3b, Ppp2ca, Ppp2r1a, Ppp2r1b, Ppp2r2a, Ppp2r2c, Ppp2r3a, Ppp2r3c, Ppp2r5c, Ppp2r5e,
Ppp3ca, Ppp3cb, Ppp3cc, Ppp3r1, Ppp4r3a, Ppp4r3b, Ppp4r4, Ppp6c, Ppp6r1, Ppp6r2, Ppp6r3, Ppt2, Pptc7, Ppwd1, Pradc1, Prag1, Prdm1, Prdm10, Prdm2, Prdm4, Prdx3, Prdx4, Prdx6, Preb, Prelid1,
Prelid2, Prep, Prex1, Prex2, Prim1, Prim2, Prkaa2, Prkab1, Prkaca, Prkacb, Prkag2, Prkar1a, Prkar2a, Prkar2b, Prkca, Prkcb, Prkcd, Prkch, Prkcq, Prkcsh, Prkd2, Prkd3, Prkdc, Prkrip1, Prlr,
Prmt1, Prmt5, Prmt6, Prmt7, Prnp, Prob1, Proc, Prodh, Pros1, Proser1, Prox1, Proz, Prpf18, Prpf19, Prpf3, Prpf31, Prpf38b, Prpf39, Prpf40a, Prpf4b, Prpf6, Prpf8, Prps1, Prps1l3, Prps2,
Prr11, Prr12, Prr14, Prr14l, Prr18, Prr36, Prrc2a, Prrc2b, Prrc2c, Prrg1, Prrt1, Prss36, Prtg, Prxl2c, Psap, Psd3, Psd4, Psen2, Psip1, Pskh1, Psma1, Psma2, Psma6, Psmb2, Psmb5,
Psmb6, Psmb7, Psmb8, Psmb9, Psmc1, Psmc2, Psmc3, Psmc4, Psmc6, Psmd1, Psmd12, Psmd14, Psmd3, Psmd5, Psmd6, Psmd7, Psmd8, Psme2b, Psme3, Psme4, Pstk, Pstpip2, Ptafr, Ptar1, Ptbp1,
Ptbp2, Ptbp3, Ptcd3, Ptch1, Ptchd1, Ptdss1, Pten, Pter, Ptger2, Ptger4, Ptgr2, Ptgr3, Ptk2, Ptk2b, Ptms, Ptov1, Ptp4a2, Ptpn1, Ptpn11, Ptpn12, Ptpn2, Ptpn21, Ptpn22, Ptpn3, Ptpn4,
Ptpn6, Ptpn7, Ptpn9, Ptpra, Ptprb, Ptprc, Ptprd, Ptprf, Ptprj, Ptprk, Ptpro, Ptpru, Ptprz1, Ptrh2, Pttg1ip, Puf60, Pum1, Pum2, Pura, Pus10, Pvr, Pxdn, Pxk, Pxmp2, Pxmp4,
Pxn, Pygb, Pygl, Pygm, Pygo2, Pym1, Pzp2, Qdpr, Qki, Qng1, Qpctl, Qprt, Qrich1, R3hdm1, R3hdm2, R3hdm4, Rab10, Rab11a, Rab11fip2, Rab11fip3, Rab11fip4, Rab12, Rab14, Rab18, Rab1a,
Rab1b, Rab21, Rab22a, Rab24, Rab27a, Rab28, Rab2a, Rab2b, Rab32, Rab33b, Rab34, Rab35, Rab39a, Rab3gap2, Rab3il1, Rab40c, Rab4a, Rab5b, Rab5if, Rab6a, Rab7b, Rab8b, Rabac1, Rabepk, Rabgap1,
Rabgap1l, Rabggta, Rac2, Racgap1, Rack1, Rad18, Rad21, Rad23b, Rad50, Rad51ap1, Rad51c, Rad54l2, Rae1, Rai1, Ralb, Ralbp1, Ralgapa1, Ralgapa2, Ralgapb, Ralgps1, Ralgps2, Raly, Ranbp10, Ranbp2, Ranbp9,
Rangap1, Rap1b, Rap1gds1, Rap2c, Rapgef2, Rapgef4, Rapgef5, Rapgef6, Raph1, Rara, Rarb, Rarg, Rasa1, Rasa2, Rasa3, Rasa4, Rasal2, Rasal3, Rasgrf2, Rasgrp1, Rasgrp3, Rasl10b, Rasl2-9, Rassf3, Rassf4,
Rassf5, Raver1, Rb1, Rb1cc1, Rbak, Rbbp4, Rbbp5, Rbbp6, Rbbp7, Rbbp8, Rbbp9, Rbck1, Rbfa, Rbfox2, Rbfox3, Rbl1, Rbl2, Rbm10, Rbm12, Rbm14, Rbm15b, Rbm25, Rbm26, Rbm27, Rbm28,
Rbm3, Rbm33, Rbm38, Rbm39, Rbm4, Rbm45, Rbm47, Rbm48, Rbm4b, Rbm5, Rbm6, Rbm7, Rbms1, Rbmxl1, Rbp4, Rbpj, Rbpms2, Rc3h1, Rc3h2, Rcan1, Rcbtb1, Rcbtb2, Rcc1, Rcc2, Rcl1,
Rcor1, Rdh10, Rdh11, Rdh14, Rdh5, Rdm1, Rdx, Reck, Reep1, Reep3, Reep4, Reep5, Reep6, Rel, Relch, Reln, Repin1, Reps1, Rere, Resf1, Rest, Retreg1, Retreg2, Retreg3, Rex1bd,
Rexo4, Rfc1, Rfc2, Rfc4, Rfesd, Rffl, Rfk, Rft1, Rftn1, Rfx1, Rfx3, Rfx5, Rgl1, Rgl2, Rgmb, Rgp1, Rgs12, Rgs16, Rgs2, Rgs3, Rgs4, Rgs7bp, Rhbdd1, Rhbdd2, Rhbdf2,
Rheb, Rhno1, Rhoa, Rhob, Rhobtb1, Rhobtb3, Rhof, Rhog, Rhoq, Rhot1, Rhot2, Ric1, Ric8a, Ric8b, Rictor, Rif1, Rigi, Rimoc1, Rin3, Rinl, Rint1, Riok1, Riok2, Riok3, Riox1,
Ripk1, Ripor1, Ripor2, Rlf, Rlig1, Rlim, Rmdn1, Rmdn2, Rmnd5a, Rmnd5b, Rnasek, Rnd3, Rnf10, Rnf103, Rnf11, Rnf111, Rnf113a1, Rnf113a2, Rnf114, Rnf122, Rnf123, Rnf125, Rnf128, Rnf13, Rnf138,
Rnf139, Rnf14, Rnf145, Rnf146, Rnf149, Rnf152, Rnf168, Rnf169, Rnf180, Rnf181, Rnf185, Rnf19a, Rnf19b, Rnf2, Rnf213, Rnf216, Rnf217, Rnf220, Rnf25, Rnf31, Rnf34, Rnf38, Rnf4, Rnf41, Rnf44,
Rnf5, Rnf7, Rnf8, Rnft1, Rngtt, Rnh1, Rnmt, Rnpep, Rnpepl1, Ro60, Robo2, Rock2, Ror1, Rora, Rorc, Rp2, Rp9, Rpa1, Rpap1, Rpap2, Rpf1, Rpl13a, Rpl22, Rpl35rt, Rpl7,
Rpl7a, Rpl7l1, Rpl8, Rplp0, Rpn1, Rpn2, Rpp21, Rpp38, Rprd1a, Rprd1b, Rprd2, Rps11, Rps15a, Rps19bp1, Rps2, Rps6ka1, Rps6ka3, Rps6ka5, Rps6kb1, Rps6kc1, Rptor, Rpusd3, Rraga, Rragd, Rras2,
Rrbp1, Rreb1, Rrn3, Rrp1, Rrp1b, Rrp36, Rrs1, Rsad2, Rsbn1, Rsbn1l, Rsl1d1, Rslcan18, Rspry1, Rsrc2, Rsrp1, Rsu1, Rtca, Rtf1, Rtl6, Rtn3, Rtn4, Rtn4rl1, Rtp3, Rtp4, Rtraf,
Rttn, Rubcn, Rufy1, Rufy2, Rufy3, Rundc1, Runx1, Runx2, Runx3, Rusc2, Rwdd2b, Rwdd4a, Rxra, Rxrb, Ryr2, S100a13, S100pbp, S1pr1, S1pr2, S2bpcox16, Saa2, Saa4, Sack1d, Sacm1l, Sacs,
Sall1, Sall2, Samd4b, Samd8, Samhd1, Samsn1, Samtor, Sanbr, Sap130, Sap30, Sar1a, Sar1b, Sardh, Sars1, Sash1, Sash3, Sat1, Satb1, Sav1, Sbf1, Sbf2, Sbk1, Sbno1, Sbno2, Sc5d,
Scaf1, Scaf11, Scaf4, Scaf8, Scai, Scamp1, Scamp2, Scamp3, Scamp5, Scap, Scaper, Scara5, Scarb1, Scarb2, Scd1, Scd2, Scfd1, Scfd2, Scimp, Scmh1, Scml4, Scn1a, Scn2a, Scn8a, Scn9a,
Scp2, Scrt1, Scyl1, Scyl2, Sdad1, Sdc1, Sdc2, Sdc3, Sdc4, Sdcbp, Sdf4, Sdha, Sdhaf2, Sdhb, Sdhc, Sdhd, Sdr42e1, Sec13, Sec14l2, Sec14l4, Sec16a, Sec16b, Sec22b, Sec23a, Sec23b,
Sec23ip, Sec24b, Sec24d, Sec31a, Sec61a1, Sec62, Sec63, Secisbp2l, Seh1l, Sel1l3, Selenbp2, Selenof, Selenoi, Selenop, Selenos, Selenot, Sell, Selplg, Sema3f, Sema4a, Sema4b, Sema4c, Sema4d, Sema4f, Sema4g,
Sema6a, Sema7a, Senp1, Senp2, Senp3, Senp5, Senp6, Senp7, Sephs1, Sephs2, Sepsecs, Septin1, Septin11, Septin2, Septin3, Septin6, Septin7, Septin9, Serbp1, Serf2, Serinc3, Serinc5, Serp1, Serpina10, Serpina11,
Serpina1a, Serpina1b, Serpina1d, Serpina3k, Serpina3n, Serpina6, Serpinb6a, Serpinc1, Serpind1, Serpine1, Serpinf1, Serping1, Sertad1, Sertad2, Sertad3, Sesn3, Setbp1, Setd1a, Setd1b, Setd2, Setd4, Setd5, Setx, Sez6l, Sez6l2,
Sf1, Sf3a1, Sf3b1, Sf3b2, Sf3b3, Sfi1, Sfmbt1, Sfpq, Sfrp1, Sfswap, Sft2d2, Sft2d3, Sfxn3, Sgip1, Sgk1, Sgk3, Sgms1, Sgms2, Sgo1, Sgo2a, Sgpl1, Sgpp1, Sh2b1, Sh2b3, Sh2d2a,
Sh2d3c, Sh3bgrl, Sh3bgrl3, Sh3bp2, Sh3d19, Sh3gl1, Sh3gl3, Sh3glb1, Sh3kbp1, Sh3pxd2a, Sh3pxd2b, Sh3rf1, Shank1, Shank3, Sharpin, Shb, Shc1, Shc4, Shcbp1, Shisa5, Shisa6, Shld2, Shmt2, Shoc2, Shpk,
Shq1, Shroom1, Shroom2, Shroom3, Siae, Siah1a, Siah2, Sidt2, Sigirr, Siglec1, Sigmar1, Sik1, Sik2, Sike1, Simc1, Sin3a, Sin3b, Sipa1, Sipa1l1, Sipa1l3, Siral2, Sirpa, Sirt1, Sirt2, Sirt7,
Skap2, Ski, Skic2, Skic3, Skil, Skp1, Skp2, Sla, Sla2, Slain1, Slain2, Slamf1, Slamf6, Slamf7, Slc10a1, Slc10a3, Slc10a6, Slc11a2, Slc12a2, Slc12a5, Slc12a6, Slc12a9, Slc14a1, Slc15a2, Slc15a3,
Slc16a1, Slc16a10, Slc16a12, Slc16a13, Slc16a2, Slc16a3, Slc16a5, Slc16a7, Slc17a3, Slc17a4, Slc17a6, Slc18b1, Slc19a1, Slc19a2, Slc1a2, Slc1a5, Slc20a1, Slc20a2, Slc22a23, Slc22a7, Slc23a1, Slc24a2, Slc25a1, Slc25a11, Slc25a13,
Slc25a15, Slc25a16, Slc25a17, Slc25a18, Slc25a20, Slc25a22, Slc25a23, Slc25a24, Slc25a3, Slc25a30, Slc25a39, Slc25a4, Slc25a40, Slc25a42, Slc25a43, Slc25a44, Slc25a45, Slc25a46, Slc25a47, Slc25a51, Slc26a1, Slc26a2, Slc26a6, Slc27a2, Slc27a5,
Slc29a1, Slc29a3, Slc2a1, Slc2a2, Slc2a3, Slc2a5, Slc2a6, Slc30a1, Slc30a4, Slc30a6, Slc30a7, Slc30a9, Slc31a1, Slc31a2, Slc33a1, Slc35a1, Slc35a3, Slc35a4, Slc35a5, Slc35b1, Slc35b2, Slc35b4, Slc35c1, Slc35d1, Slc35d2,
Slc35e1, Slc35e2, Slc35f6, Slc35g1, Slc36a1, Slc37a3, Slc37a4, Slc38a1, Slc38a12, Slc38a2, Slc38a3, Slc38a4, Slc38a6, Slc38a9, Slc39a10, Slc39a12, Slc39a14, Slc39a3, Slc39a4, Slc39a6, Slc39a7, Slc39a9, Slc3a2, Slc40a1, Slc41a1,
Slc41a2, Slc43a2, Slc43a3, Slc45a3, Slc46a3, Slc48a1, Slc49a4, Slc4a10, Slc4a4, Slc4a7, Slc50a1, Slc5a3, Slc61a1, Slc66a1, Slc66a2, Slc67a1, Slc67a2, Slc6a11, Slc6a13, Slc6a6, Slc6a8, Slc6a9, Slc71a2, Slc72a1, Slc75a1,
Slc7a1, Slc7a10, Slc7a2, Slc7a4, Slc7a5, Slc7a6, Slc7a8, Slc8a2, Slc8b1, Slc9a1, Slc9a2, Slc9a6, Slc9a9, Slco1a4, Slco1b2, Slco2a1, Slco2b1, Slco4a1, Slf1, Slf2, Slfn1, Slfn2, Slfn5, Slitrk3, Slitrk4,
Slitrk5, Slk, Slmap, Slu7, Slx9, Smad1, Smad2, Smad3, Smad4, Smad5, Smad6, Smad7, Smad9, Smagp, Smap1, Smap2, Smarca2, Smarca4, Smarcad1, Smarcal1, Smarcc2, Smarcd2, Smarce1, Smc1a, Smc2,
Smc3, Smc4, Smc5, Smc6, Smchd1, Smcr8, Smg1, Smg5, Smg6, Smg7, Smg8, Smg9, Smim10l1, Smim13, Smim14, Smim15, Smim30, Smim33, Smim8, Smox, Smpd1, Smpd2, Smpd3, Smpdl3a, Smug1,
Smurf2, Smyd4, Snai1, Snai2, Snap23, Snap29, Snap91, Snapc5, Snapin, Snd1, Snn, Snrk, Sntg2, Snupn, Snx1, Snx12, Snx13, Snx14, Snx16, Snx18, Snx19, Snx2, Snx25, Snx29, Snx30,
Snx33, Snx5, Snx9, Soat1, Soat2, Socs1, Socs3, Socs4, Socs5, Socs6, Sod1, Sod2, Son, Sorbs2, Sord, Sorl1, Sort1, Sos1, Sos2, Sowaha, Sox5, Sp100, Sp2, Sp3, Sp4,
Spaca6, Spacdr, Spag5, Spag7, Spag9, Sparc, Sparcl1, Spast, Spata13, Spata2, Spata2l, Spc24, Spcs3, Specc1, Speg, Spen, Spg11, Spg21, Spidr, Spin1, Spin4, Spindoc, Spint2, Spire1, Spn,
Spns1, Spock2, Spopl, Sppl3, Spred2, Sprtn, Spry1, Spry4, Spryd4, Spsb3, Sptan1, Sptb, Sptbn1, Sptbn2, Sptlc2, Sptssa, Spty2d1, Sqle, Sqor, Sqstm1, Sra1, Srcap, Srd5a1, Srd5a3, Srebf1,
Srebf2, Srek1, Srek1ip1, Srgap2, Srgap3, Sri, Srm, Srp19, Srp68, Srp72, Srpk1, Srpk2, Srpra, Srprb, Srrm1, Srrt, Srsf1, Srsf10, Srsf2, Srsf6, Srxn1, Ss18, Ss18l2, Ssb, Ssbp1,
Ssbp2, Ssh1, Ssh2, Ssr1, Ssr4, Ssrp1, Ssx2ip, St13, St18, St3gal1, St3gal4, St3gal5, St3gal6, St6gal1, St6galnac4, St7l, St8sia1, St8sia4, Stab1, Stab2, Stag1, Stag2, Stag3, Stam, Stam2,
Stambp, Stard10, Stard13, Stard3nl, Stard4, Stard5, Stard8, Stard9, Stat1, Stat2, Stat3, Stat4, Stat5a, Stat5b, Stat6, Stau1, Stbd1, Stc1, Steap2, Steap3, Steap4, Stil, Stim1, Stim2, Sting1,
Stip1, Stk10, Stk11ip, Stk17b, Stk24, Stk26, Stk35, Stk38, Stk39, Stk40, Stmn3, Stn1, Stom, Stoml1, Stox2, Stra6, Strada, Strbp, Strip1, Strn3, Strn4, Stt3a, Stt3b, Stx11, Stx12,
Stx16, Stx17, Stx3, Stx6, Stx7, Stxbp1, Stxbp5, Stxbp5l, Sub1, Sucla2, Sucnr1, Sufu, Sult2a8, Sumf1, Sumf2, Sun1, Suox, Supt16, Supt20, Supt5, Supt6, Supt7l, Susd6, Suv39h2, Suz12,
Sv2a, Sv2b, Sv2c, Svil, Swap70, Swsap1, Swt1, Sympk, Syn1, Syncrip, Syne1, Syne2, Syngap1, Syngr1, Synj1, Synj2, Synj2bp, Synrg, Syp, Sypl1, Syt1, Syt11, Syt2, Syt3, Syt7,
Szrd1, Szt2, Tab2, Tab3, Tacc2, Tacc3, Tada1, Tada2a, Taf10, Taf2, Taf4, Taf4b, Taf5, Taf5l, Taf6, Taf7, Taf8, Tagap, Tagln3, Taldo1, Tamalin, Tanc1, Tanc2, Tank, Taok1,
Taok2, Taok3, Tap1, Tap2, Tapbp, Tapt1, Tarbp1, Tardbp, Tars1, Tars3, Tasl, Tasl2, Tasor, Tasor2, Tasp1, Tat, Tax1bp1, Tbc1d1, Tbc1d10a, Tbc1d10b, Tbc1d10c, Tbc1d13, Tbc1d14, Tbc1d15, Tbc1d16,
Tbc1d17, Tbc1d23, Tbc1d24, Tbc1d25, Tbc1d2b, Tbc1d30, Tbc1d31, Tbc1d4, Tbc1d5, Tbc1d7, Tbc1d8b, Tbce, Tbcel, Tbck, Tbk1, Tbkbp1, Tbl1x, Tbl1xr1, Tbl2, Tbl3, Tbp, Tbpl1, Tbrg4, Tbx20, Tbx3,
Tcaim, Tceal3, Tceal6, Tceanc2, Tcf12, Tcf20, Tcf25, Tcf3, Tcf7, Tcf7l1, Tcf7l2, Tcirg1, Tcn2, Tcof1, Tcp1, Tcp11l1, Tcp11l2, Tcta, Tdo2, Tdp2, Tec, Tecpr1, Tecr, Tedc1, Tef,
Tek, Tenm4, Tent2, Tent4a, Tent5a, Tent5c, Tep1, Tepsin, Terf2ip, Tes, Tet2, Tet3, Tex10, Tex15, Tex2, Tex261, Tfam, Tfb1m, Tfcp2, Tfdp1, Tfdp2, Tfe3, Tfg, Tfip11, Tfr2,
Tfrc, Tgds, Tgfbi, Tgfbr1, Tgfbr2, Tgfbr3, Tgif1, Tgm2, Tgoln1, Tgs1, Thada, Thap12, Thap2, Thap4, Thbd, Thbs1, Them6, Themis, Thg1l, Thoc2, Thoc3, Thoc5, Thop1, Thrap3, Thrsp,
Thtpa, Thy1, Tia1, Tial1, Tiam1, Ticrr, Tigd2, Timd2, Timm10, Timm10b, Timm29, Timm8b, Timp3, Tinf2, Tipin, Tirap, Tjap1, Tjp1, Tjp2, Tkfc, Tkt, Tlcd3a, Tlcd4, Tle1, Tle3,
Tle5, Tlk1, Tlk2, Tln1, Tln2, Tlnrd1, Tlr1, Tlr12, Tlr13, Tlr3, Tlr4, Tlr7, Tlr8, Tlr9, Tm2d3, Tm6sf1, Tm6sf2, Tm9sf3, Tm9sf4, Tmbim4, Tmbim6, Tmc7, Tmc8, Tmco1, Tmco6,
Tmed3, Tmed4, Tmed5, Tmed7, Tmed8, Tmem101, Tmem102, Tmem106a, Tmem106b, Tmem11, Tmem126b, Tmem131, Tmem131l, Tmem132a, Tmem135, Tmem140, Tmem143, Tmem147, Tmem14c, Tmem154, Tmem164, Tmem165, Tmem167, Tmem167b, Tmem168,
Tmem170, Tmem170b, Tmem175, Tmem176b, Tmem178b, Tmem179b, Tmem181a, Tmem183a, Tmem184b, Tmem184c, Tmem185b, Tmem186, Tmem192, Tmem201, Tmem205, Tmem209, Tmem214, Tmem222, Tmem229b, Tmem243, Tmem245, Tmem256, Tmem260, Tmem263, Tmem33,
Tmem37, Tmem39a, Tmem39b, Tmem41a, Tmem45a, Tmem53, Tmem59, Tmem60, Tmem63a, Tmem63b, Tmem64, Tmem65, Tmem68, Tmem71, Tmem86b, Tmem87a, Tmem87b, Tmem94, Tmf1, Tmod2, Tmod3, Tmpo, Tmprss2, Tmprss6, Tmsb10,
Tmsb4x, Tmt1b, Tmtc3, Tmub1, Tmub2, Tmx2, Tmx3, Tmx4, Tnc, Tnf, Tnfaip1, Tnfaip3, Tnfaip8, Tnfaip8l2, Tnfrsf10b, Tnfrsf11a, Tnfrsf11b, Tnfrsf1a, Tnfrsf1b, Tnfrsf26, Tnfrsf4, Tnfrsf9, Tnfsf11, Tnfsf12, Tnfsf8,
Tnfsf9, Tnik, Tnk2, Tnks, Tnks2, Tnpo1, Tnpo2, Tnpo3, Tnr, Tnrc18, Tnrc6a, Tnrc6b, Tnrc6c, Tns1, Tns2, Tns3, Tob1, Tob2, Togaram1, Tollip, Tom1l2, Tomm22, Tomm6, Tomm70a, Top2a,
Top2b, Top3a, Top3b, Topbp1, Topors, Tor1aip1, Tor1aip2, Tor1b, Tor2a, Tor3a, Tor4a, Tox, Tox4, Tpcn1, Tpd52l2, Tpi1, Tpk1, Tpm3, Tpm4, Tpmt, Tpp1, Tppp3, Tpr, Tprg1l, Tpst1,
Tpst2, Tpx2, Tra2a, Trabd, Traf1, Traf3, Traf3ip3, Traf7, Trak2, Tram1, Trap1, Trappc10, Trappc11, Trappc12, Trappc13, Trappc2l, Trappc3, Trappc4, Trappc8, Trappc9, Trem2, Treml4, Trhde, Triap1, Trib1,
Trib3, Trim11, Trim12c, Trim2, Trim21, Trim23, Trim24, Trim25, Trim26, Trim27, Trim28, Trim32, Trim33, Trim35, Trim36, Trim41, Trim44, Trim59, Trim6, Trim68, Trim71, Trim9, Trio, Triobp, Trip10,
Trip11, Trip12, Trip13, Trip4, Trmo, Trmt1, Trmt10a, Trmt1l, Trmt5, Trnt1, Troap, Trp53, Trp53bp1, Trp53bp2, Trp53inp1, Trp53inp2, Trp53rkb, Trpc4ap, Trpm2, Trpm3, Trpm7, Trps1, Trrap, Tsc1, Tsc22d2,
Tsc22d3, Tsg101, Tshz1, Tshz2, Tsku, Tsn, Tsnax, Tspan14, Tspan17, Tspan3, Tspan32, Tspan4, Tspan5, Tspan9, Tspoap1, Tspyl1, Tsr1, Tsr3, Tst, Ttbk1, Ttc13, Ttc14, Ttc19, Ttc23, Ttc27,
Ttc3, Ttc36, Ttc38, Ttc39a, Ttc39b, Ttc4, Ttc5, Ttc7, Ttc7b, Ttc9c, Ttf2, Tti1, Tti2, Ttk, Ttl, Ttll12, Ttll4, Ttpa, Ttpal, Ttyh2, Ttyh3, Tuba1a, Tuba4a, Tubb4a, Tubb5,
Tubd1, Tube1, Tubg1, Tubgcp2, Tubgcp3, Tulp4, Tusc2, Tut1, Tut4, Tut7, Twf1, Twf2, Txlna, Txn2, Txndc12, Txndc16, Txndc5, Txnip, Txnl1, Txnrd1, Txnrd2, Txnrd3, Tyk2, Tyro3, Tyrobp,
Tyw1, U2surp, Uba1, Uba2, Uba3, Uba6, Ubac1, Ubac2, Ubald1, Ubap1, Ubap2, Ubap2l, Ubash3a, Ubash3b, Ubc, Ube2a, Ube2b, Ube2d3, Ube2g1, Ube2g2, Ube2h, Ube2j1, Ube2k, Ube2l3, Ube2l6,
Ube2m, Ube2o, Ube2q1, Ube2q2, Ube2r2, Ube2v2, Ube2w, Ube2z, Ube3a, Ube3b, Ube3c, Ube4a, Ubfd1, Ubl3, Ubl4a, Ubl5, Ubn1, Ubn2, Ubox5, Ubp1, Ubqln1, Ubqln2, Ubqln4, Ubr1, Ubr4,
Ubr5, Ubr7, Ubtd2, Ubxn4, Ubxn7, Ubxn8, Uchl1, Uchl5, Ucp2, Ufd1, Ufl1, Ufsp2, Ugcg, Ugdh, Uggt1, Ugp2, Ugt1a1, Ugt1a7c, Ugt2b34, Ugt2b35, Ugt2b36, Uhmk1, Uhrf1, Uhrf2, Uimc1,
Ulk1, Ulk2, Unc119b, Unc13a, Unc13c, Unc45a, Unc5cl, Unc80, Unk, Unkl, Uox, Upb1, Upf2, Uqcc1, Uqcc4, Uqcrc2, Uqcrq, Urah, Urb2, Urgcp, Uri1, Uroc1, Usb1, Usf2, Usf3,
Uso1, Usp1, Usp11, Usp15, Usp18, Usp19, Usp21, Usp22, Usp24, Usp25, Usp3, Usp32, Usp33, Usp34, Usp36, Usp37, Usp38, Usp4, Usp40, Usp42, Usp45, Usp46, Usp47, Usp48, Usp49,
Usp5, Usp54, Usp6nl, Usp7, Usp8, Usp9x, Ust, Utp11, Utp14b, Utp20, Utp25, Utrn, Uty, Uvrag, Uxs1, Vac14, Vamp3, Vapa, Vars2, Vasp, Vav1, Vav3, Vcam1, Vcan, Vcl,
Vcpip1, Vcpkmt, Vdac1, Vdac2, Vegfa, Vegfc, Vezf1, Vezt, Vhl, Vim, Vipas39, Vipr1, Vkorc1l1, Vldlr, Vma22, Vmac, Vmp1, Vps11, Vps13a, Vps13b, Vps13d, Vps16, Vps18, Vps26b, Vps26c,
Vps28, Vps29, Vps33a, Vps35, Vps35l, Vps36, Vps37a, Vps37b, Vps37c, Vps39, Vps4a, Vps4b, Vps51, Vps52, Vps53, Vps54, Vps8, Vrk1, Vrk3, Vsir, Vsnl1, Vstm5, Vta1, Vti1b, Vtn,
Vwa5a, Vwa8, Vwce, Wac, Wars1, Was, Wasf1, Wasf2, Washc2, Washc3, Washc4, Washc5, Wasl, Wbp1l, Wbp2, Wdfy3, Wdfy4, Wdr1, Wdr11, Wdr18, Wdr26, Wdr3, Wdr33, Wdr37, Wdr41,
Wdr43, Wdr44, Wdr45b, Wdr48, Wdr5, Wdr59, Wdr6, Wdr7, Wdr76, Wdr77, Wdr81, Wdtc1, Wee1, Wfs1, Whamm, Wipf1, Wipf3, Wipi1, Wnk3, Wnt9a, Wrn, Wrnip1, Wsb1, Wsb2, Wtap,
Wwc1, Wwp2, Xab2, Xbp1, Xdh, Xiap, Xkr8, Xkr9, Xpa, Xpnpep1, Xpnpep3, Xpo1, Xpo6, Xpo7, Xpot, Xpr1, Xrcc2, Xrcc6, Xrn1, Xrn2, Xylt1, Xylt2, Yap1, Yars1, Ybx1,
Ybx3, Yeats2, Yeats4, Yes1, Yipf1, Yipf3, Yipf5, Yipf6, Yme1l1, Ypel2, Ypel3, Ypel5, Ythdf1, Ythdf2, Ythdf3, Ywhab, Ywhae, Ywhag, Ywhaz, Yy1, Zap70, Zbed6, Zbp1, Zbtb1, Zbtb11,
Zbtb14, Zbtb16, Zbtb20, Zbtb21, Zbtb22, Zbtb25, Zbtb26, Zbtb33, Zbtb34, Zbtb37, Zbtb38, Zbtb39, Zbtb41, Zbtb42, Zbtb43, Zbtb44, Zbtb45, Zbtb5, Zbtb6, Zbtb7a, Zbtb7b, Zc3h10, Zc3h12c, Zc3h12d, Zc3h14,
Zc3h18, Zc3h4, Zc3h6, Zc3h8, Zc3hav1, Zcchc10, Zcchc14, Zcchc2, Zcchc3, Zcchc4, Zcchc8, Zcchc9, Zcrb1, Zdhhc12, Zdhhc13, Zdhhc16, Zdhhc17, Zdhhc18, Zdhhc2, Zdhhc20, Zdhhc21, Zdhhc3, Zdhhc7, Zdhhc9, Zeb1,
Zeb2, Zer1, Zfand3, Zfand4, Zfand5, Zfand6, Zfc3h1, Zfhx2, Zfhx3, Zfhx4, Zfp1, Zfp106, Zfp110, Zfp119a, Zfp12, Zfp141, Zfp142, Zfp143, Zfp146, Zfp148, Zfp160, Zfp169, Zfp182, Zfp189, Zfp207,
Zfp217, Zfp236, Zfp26, Zfp260, Zfp263, Zfp267, Zfp275, Zfp276, Zfp280b, Zfp280c, Zfp280d, Zfp292, Zfp318, Zfp319, Zfp322a, Zfp326, Zfp329, Zfp334, Zfp335, Zfp36l1, Zfp384, Zfp39, Zfp395, Zfp407, Zfp408,
Zfp41, Zfp414, Zfp445, Zfp451, Zfp455, Zfp462, Zfp473, Zfp507, Zfp512, Zfp516, Zfp518a, Zfp523, Zfp524, Zfp568, Zfp597, Zfp598, Zfp599, Zfp60, Zfp607a, Zfp608, Zfp609, Zfp617, Zfp618, Zfp62, Zfp622,
Zfp623, Zfp626, Zfp629, Zfp638, Zfp641, Zfp644, Zfp652, Zfp654, Zfp655, Zfp664, Zfp667, Zfp668, Zfp683, Zfp687, Zfp689, Zfp696, Zfp697, Zfp7, Zfp704, Zfp706, Zfp709, Zfp710, Zfp715, Zfp719, Zfp729a,
Zfp738, Zfp740, Zfp746, Zfp747l1, Zfp748, Zfp758, Zfp760, Zfp763, Zfp768, Zfp770, Zfp800, Zfp820, Zfp827, Zfp830, Zfp831, Zfp85, Zfp865, Zfp867, Zfp871, Zfp91, Zfp931, Zfp933, Zfp934, Zfp937, Zfp940,
Zfp942, Zfp949, Zfp952, Zfp955b, Zfp971, Zfpl1, Zfr, Zftraf1, Zfx, Zfyve1, Zfyve16, Zfyve21, Zfyve27, Zfyve9, Zhx1, Zhx3, Zic2, Zik1, Zkscan1, Zkscan14, Zkscan3, Zkscan5, Zkscan7, Zmat1, Zmat2,
Zmat3, Zmat5, Zmiz1, Zmiz2, Zmpste24, Zmym1, Zmym2, Zmym3, Zmym4, Zmym6, Zmynd11, Zmynd8, Znfx1, Znhit1, Znhit6, Znrf1, Znrf2, Znrf3, Zranb1, Zranb2, Zranb3, Zrsr2, Zscan26, Zscan29, Zswim1,
Zswim4, Zswim8, Zup1, Zwilch, Zwint, Zyg11b, Zyx, Zzef1, Zzz3

Targets supported by HITS-CLIP, qCLASH (302):
Tonsl, Uck2, Tsc2, Wnk1, Naa16, Chic1, Ide, Prkaa1, Limd1, Gsk3b, Gclc, Usp31, Dars1, Cenpa, Rpusd2, Sun2, Rpl4, Snrnp200, Dnpep, Rev3l, Man2a1, Qser1, Ctsa, Setd7, Cnih1,
Hbp1, Pkn2, Tm2d2, Med14, Igf1r, Prmt2ip, Pfkfb4, Ndufb7, Tiparp, Chd1, mt-Nd5, Pa2g4, Laptm5, Snx4, Zc3hav1l, Mrpl28, Cntrl, Rars2, Surf4, Cep120, Slc16a6, Ppp4c, Kif5b, Wapl, Kars1,
Mthfr, Ccng1, Trib2, Hdac3, Baz2a, Top1, Gpr137b, Ttc17, Nelfa, Cdc25a, Zfp277, Dnajb2, Usp10, Wdr73, Sel1l, Nup188, Dynll1, Khsrp, Bcl2l11, Fam8a1, Arrdc3, Cct3, Zfp36, Spryd3, Slc25a12,
Secisbp2, Rrm1, Cacul1, Ccna2, Kmt2b, Agpat5, Tmem120a, Eif5b, Dhx35, Ccny, Ulk3, Rps6kb2, Sdhaf3, Picalm, Cd69, Ube4b, Gnas, Hykk, Kdm6a, Yod1, Nrdc, Auh, Clint1, Kdm5b, Fis1,
Atr, Cecr2, Pou2f1, Xtbd1, Atp6v0e, Ddx19a, Wbp11, Hira, Mtmr9, Parp12, Dna2, Pds5a, Strn, Irf2bp2, Anp32e, Srrm2, Fastkd1, Mlec, Ldlrap1, Lrwd1, Heatr5b, Sp1, Atf6b, Ccdc71l, Fubp1,
Btg1, Kat7, Ubr3, Hip1, Grap, Ccdc88a, Mtrex, Gigyf1, Txndc11, Slc25a25, Ero1a, Smarcc1, Get1, Poc1a, Lpcat1, Sec24c, Ltn1, Zswim5, Cdk13, Upf1, Pnkd, Git2, Ccdc14, Atg16l1, Gars1,
Mtor, Ythdc1, Qars1, Bpnt2, Parp2, Hectd4, Mcm6, Ska2, Gpatch2, Ints6, Eif3c, Ptpn23, Mcm2, Bdp1, D17H6S53E, Wiz, Syvn1, Chac1, Smarcb1, Kif21b, Zfp367, Tsen34, Paip1, Npepps, Eml5,
Khdc4, Yrdc, Sec24a, Dcaf12, Nbeal1, Cct5, Mylip, Suco, Atp2a3, Arl8a, Kdelr2, Plxnd1, Ahsa1, Egr1, Gon4l, Pnpla6, Smarcd1, Fhip2a, Atf4, Agfg1, Zdhhc15, Nufip2, mt-Nd1, Epc2, Atosa,
Cd83, Vps13c, Ppp2r2d, Tm9sf2, Cdk8, Mtdh, Efhd2, Setdb1, Ago2, Mycbp2, Slc25a36, 6030458C11Rik, Dkc1, Tcerg1, Hcfc1, Fnip1, Clec2i, Tmem38b, Sik3, Csnk1d, Lmbr1l, Sppl2a, Gmps, Med13, Kdm2a,
Zfp281, Rnf167, Ubr2, Fhip2b, Virma, Foxo3, Gm20605, Zbtb18, Ylpm1, Cic, Nova1, Mars1, Dstn, Stk4, Zfp512b, Prc1, Tram2, Ramp2, Hif1an, Neurl4, Plekhm2, Atrx, Sf3a3, Foxo1, Zfp36l2,
Kmt2d, E2f8, Pdcd11, Foxk1, Macf1, Ccnc, Ercc2, Fstl1, Cox5b, Ncapd2, Rfx7, E2f4, Ehmt1, Mxd1, Mtf2, Slc10a7, Msi2, Uqcrc1, Max, Mink1, Scrib, Ppp1r7, Xpo5, Helz2, Btg2,
Trappc1, Ergic3, Slc44a1, Bltp2, Tpp2, Sesn1, Pim1, Pigm, Cct2, Mastl, Serinc1, Ftl1, Ccz1, Bmpr2, Vps26a, Nucks1, Atp2a2, Purb, Eprs1, Xpo4, Anapc1, Tmem123, Zfyve26, Fam120a, Rac1,
Orai3, Mtpn

Targets supported by qCLASH (78):
- Abcf1 (ATP-binding cassette, sub-family F member 1)
- Aldh6a1 (aldehyde dehydrogenase family 6, subfamily A1)
- Alg9 (ALG9 alpha-1,2-mannosyltransferase)
- Angel1 (angel homolog 1)
- Araf (Araf proto-oncogene, serine/threonine kinase)
- Atxn3 (ataxin 3)
- B630019K06Rik (RIKEN cDNA B630019K06 gene)
- Brms1l (breast cancer metastasis-suppressor 1-like)
- Cbx4 (chromobox 4)
- Cct6a (chaperonin containing TCP1 subunit 6A)
- Cdc34 (cell division cycle 34)
- Clcn4 (chloride channel, voltage-sensitive 4)
- Ctso (cathepsin O)
- Cybb (cytochrome b-245, beta polypeptide)
- Ddx21 (DExD box helicase 21)
- Depdc1a (DEP domain containing 1a)
- Dexi (dexamethasone-induced transcript)
- Eef1b2 (eukaryotic translation elongation factor 1 beta 2)
- Exoc5 (exocyst complex component 5)
- Fbxl18 (F-box and leucine-rich repeat protein 18)
- Fuca1 (fucosidase, alpha-L- 1, tissue)
- Gm3604 (predicted gene 3604)
- Gm8229 (predicted gene 8229)
- Gng5 (G protein subunit gamma 5)
- Gosr2 (golgi SNAP receptor complex member 2)
- H3c6 (H3 clustered histone 6)
- Herpud1 (homocysteine-inducible, endoplasmic reticulum stress-inducible, ubiquitin-like domain member 1)
- Il9r (interleukin 9 receptor)
- Irf7 (interferon regulatory factor 7)
- Kbtbd7 (kelch repeat and BTB (POZ) domain containing 7)
- Kpna2rt (karyopherin subunit alpha 2, retrotransposed)
- Ly6g6g (lymphocyte antigen 6 family member G6G)
- Man1b1 (mannosidase, alpha, class 1B, member 1)
- Morf4l1 (mortality factor 4 like 1)
- Mrpl22 (mitochondrial ribosomal protein L22)
- mt-Atp6 (ATP synthase 6, mitochondrial)
- mt-Co1 (cytochrome c oxidase I, mitochondrial)
- mt-Cytb (cytochrome b, mitochondrial)
- mt-Nd4 (NADH dehydrogenase 4, mitochondrial)
- Mtfr2 (mitochondrial fission regulator 2)
- Mtmr14 (myotubularin related protein 14)
- Mybl1 (Myb proto-oncogene like 1)
- Nars1 (asparaginyl-tRNA synthetase 1)
- Ndufaf2 (NADH:ubiquinone oxidoreductase complex assembly factor 2)
- Nek4 (NIMA (never in mitosis gene a)-related expressed kinase 4)
- Nkapd1 (NKAP domain containing 1)
- Nr1d2 (nuclear receptor subfamily 1, group D, member 2)
- Nvl (nuclear VCP-like)
- Pacc1 (proton activated chloride channel 1)
- Paqr3 (progestin and adipoQ receptor family member III)
- Phgdh (3-phosphoglycerate dehydrogenase)
- Phka2 (phosphorylase kinase alpha 2)
- Plp2rt (proteolipid protein 2, retrotransposed)
- Polr1b (polymerase (RNA) I polypeptide B)
- Pou2af1 (POU domain, class 2, associating factor 1)
- Qtgal (queuosine-tRNA galactosyltransferase)
- Rab3gap1 (RAB3 GTPase activating protein subunit 1)
- Rabl3 (RAB, member RAS oncogene family-like 3)
- Rars1 (arginyl-tRNA synthetase 1)
- Rce1 (Ras converting CAAX endopeptidase 1)
- Rpl14 (ribosomal protein L14)
- Rpl37 (ribosomal protein L37)
- Rpl5 (ribosomal protein L5)
- Slc9a4 (solute carrier family 9 (sodium/hydrogen exchanger), member 4)
- Smyd2 (SET and MYND domain containing 2)
- Sowahc (sosondowah ankyrin repeat domain family member C)
- Srsf9 (serine and arginine-rich splicing factor 9)
- Supv3l1 (suppressor of var1, 3-like 1 (S. cerevisiae))
- Tmem115 (transmembrane protein 115)
- Tmem158 (transmembrane protein 158)
- Tmem72 (transmembrane protein 72)
- Tom1 (target of myb1 trafficking protein)
- Tpt1 (tumor protein, translationally-controlled 1)
- Urb1 (URB1 ribosome biogenesis 1 homolog (S. cerevisiae))
- Vmn2r24 (vomeronasal 2, receptor 24)
- Vps25 (vacuolar protein sorting 25)
- Wdr62 (WD repeat domain 62)
- Zgpat (zinc finger, CCCH-type with G patch domain)

microRNA: mmu-let-7g-5p
